C21orf58 (Homo sapiens): relations recorded in curated interaction databases

C21orf58 interacts with ACOT7 (BioGRID) [PMID 35008187]; ASH2L (BioGRID) [PMID 33961781]; BCL6 (BioGRID) [PMID 35008187]; CCDC125 (BioGRID) [PMID 32296183]; CCDC136 (BioGRID) [PMID 32296183]; FAM199X (BioGRID) [PMID 33961781]; GRB2 (IntAct/BioGRID) [PMID 18230642, 18624398]; KLHL20 (BioGRID) [PMID 32296183]; KRT27 (BioGRID) [PMID 32296183]; KRT35 (BioGRID) [PMID 32296183]; KRT37 (BioGRID) [PMID 32296183]; MKRN3 (BioGRID) [PMID 32296183]; MTA2 (BioGRID) [PMID 33961781]; MTUS2 (IntAct/BioGRID) [PMID 25416956, 31515488, 32296183]; NEK4 (IntAct/BioGRID) [PMID 25798074]; PNMA1 (BioGRID) [PMID 25416956]; POLR1C (BioGRID) [PMID 32296183]; SPTA1 (BioGRID) [PMID 32296183]; TRIB3 (BioGRID) [PMID 32296183]; USHBP1 (BioGRID) [PMID 32296183].